detection of light stimulus involved in sensory perception (GO:0050962)
Drosophila melanogaster, FlyEnrichr library GO Biological Process 2018

Set type: genes annotated to a Gene Ontology biological process

Genes (11):
- cac (cacophony)
- CarT (Carcinine transporter)
- cry (cryptochrome)
- dlp (dally-like)
- Fic (Fic domain-containing protein)
- inaC (inactivation no afterpotential C)
- inaD (inactivation no afterpotential D)
- Sdc (Syndecan)
- trp (transient receptor potential)
- Trpgamma (Transient receptor potential cation channel gamma)
- trpl (transient receptor potential-like)
